ZNF564 (zinc finger protein 564)
Homo sapiens, ChEA3 tissue library, lung

Content: genes co-expressed with the factor in samples of this tissue

Co-expressed genes (300):
CRLF3, STK4, PPP2R2B, ARHGAP15, PYHIN1, CLEC2D, RHOH, ZNF708, CD96, SASH3, APOBEC3G, TRBC1, ZNF136, THEMIS, LCK, RBM48, APBB1IP, RAC2, RCSD1, SLFN12L, IKZF3, ANKRD44, KLRC4-KLRK1, SNX20, RESF1,
SH2D1A, PTPRC, CD2, LEPROTL1, LY9, KLRK1, PTPN7, TMSB4XP4, ANKRD36B, GVINP1, RP11-705C15.2, PTPN4, SKAP1, TRAC, SAMD3, KLRD1, SP140, FASLG, ZNF800, SCML4, GPR174, SELPLG, TRBC2, CAMK4, LPXN,
STK17B, OXNAD1, PTPN22, RP11-75L1.2, JAK3, NKG7, CD3G, PTPRCAP, CXCR6, CD8A, IL16, SIT1, CENPC, RP3-449O17.1, TRAF3IP3, TBCCD1, DENND2D, PVRIG, CD27, ARHGAP25, SEPTIN1, TRAT1, CD8B, KLRG1, KLRC4,
GABPB1, STAT4, MCPH1, PSTPIP1, CD3E, IL2RG, GIMAP2, GZMA, LINS1, TIGIT, LSP1, CORO1A, SP4, SLA, RASA2, TAPBP, CD84, APOBEC3F, GIMAP4, GIMAP1, RASAL3, ABCD2, RP11-23J18.1, GIMAP7, AP000304.12,
GPR171, SLC71A3P, PARP8, TNFRSF9, HCST, ZNF430, TRGV10, CCDC32, ZNF250, TAF3, ZNF600, TBC1D10C, ITGB7, EOMES, GZMH, ITGAE, ANKRD12, CXCR3, ARRDC5, ACAP1, GZMK, ELMO1, ITGA4, PAPOLG, CD53,
CCL4, GNG2, MEI1, AC013264.1, ABHD14A, FCMR, AOAH, CTSW, P2RY10, KLHL28, RASSF5, EVI2A, FRG1HP, USP15, APOBEC3C, TMEM229B, RP11-217O12.1, TRGC2, CNOT4, JAKMIP1, THAP6, IL21R, TRGV7, IFITM1, IPCEF1,
ITM2A, TRDMT1, CYFIP2, DUSP11, CBLB, CD160, RAPGEF6, CDC42SE2, ABI3, RINL, APOBEC3D, CD48, MAP4K1, NLRC3, ADGRG5, ZNF267, PRKCH, SPN, ZNF80, IL9R, SIRPG, SIDT1, PRKCQ, CARINH, CD3D,
PPP3CC, SP100, ARPC2, GIMAP1-GIMAP5, MBP, ARAP2, CD37, TNFSF14, PRKACB, HERPUD2, TANK, SLAMF7, MORC3, ATF7IP, PIK3CG, TAP1, IL2RB, AL078584.1, CD247, EVI2B, IL32, TNFAIP8, MATK, HYCC2, IKZF1,
ESCO1, C16orf54, FCRL3, GZMM, TOMM20P2, CD58, TOX, ZFP82, ITK, LAT, NMUR1, SYNRG, PARP11, ARHGEF3, CXCR4, UBASH3A, DEF6, CEP85L, TRBV13, GAB3, P2RY8, LTB, SH2D2A, CCL5, CCDC91,
PDE3B, NFATC2, ARHGDIB, KMT2E, LCP1, SLAMF6, SCAPER, SLC25A53, CALHM2, ZRSR2, TRAV17, CST7, KRABD5, GATA3, CYP20A1, WDR89, MCOLN2, AC107982.4, CD200R1, ZNF555, SP110, CD69, PLEKHF1, CD244, MOB3A,
NPAT, ZNF441, COQ10B, CCDC66, CYTH4, QTMAN, ZNF394, C21orf91, KLF12, KCNA3, PLAC8, CLEC2B, GPR65, HENMT1, ZCCHC7, GPR18, FGD3, ZAP70, CRTAM, TNFSF8, RGS1, GIT2, BLOC1S5, APOBEC3H, INPP5D,
SLF1, PIK3IP1, FCRL6, PDCD1, CTD-2370N5.3, C10orf143, ITGAL, KIAA0825, PRF1, GPR68, GOLGA7, IRF2, C1orf56, ARHGAP9, BCL11B, FYB1, LIME1, PSMB10, GLRA3, ZNF345, CD8B2, ANTXRLP1, ZNF14, HSPBAP1, ZNF568
